GO term: division septum
Species: Escherichia coli K-12
Database: Gene Ontology annotations
Description: A cell septum which forms as part of the division site and functions in the compartmentalization of a cell into two daughter cells at division. A division septum spans a cell and does not allow exchange of organelles or cytoplasm between compartments.
Identifier: GO:0000935
Synonyms: complete septum
Parent terms: is a cell septum; part of cell division site
Aspect: cellular component
Evidence codes: IBA biological aspect of ancestor; IDA direct assay

Genes annotated directly (7):
- blr (beta-lactam resistance protein): located in, IDA PMID:22885295
- ftsE (cell division protein FtsE): located in, IDA PMID:14729705
- ftsN (cell division protein FtsN): located in, IDA PMID:9282742
- ftsX (cell division protein FtsX): located in, IDA PMID:14729705
- ftsZ (cell division protein FtsZ): is active in, IBA
- murJ (lipid II flippase MurJ): located in, IDA PMID:30112777
- ymgF (division septum component YmgF): located in, IDA PMID:18978050

Complexes and other annotated entities (1):
- FtsEX ABC cell division complex: located in, IDA PMID:14729705
